Phenotype: common cardinal vein
Organism: Danio rerio
Source: ZFIN single-gene phenotypes, by affected structure or process
Aspect: zebrafish anatomy
Bilaterally paired longitudinal vein; the anterior cardinal returns blood from the head, and the posterior cardinal returns it from the trunk; these two vessels join together on each side as the common cardinal vein (duct of Cuvier; misnamed the vitelline vein) that leads across the yolk cell to the heart's sinus venosus.
Identifier: ZFA:0000186
Synonyms: duct of Cuvier
Parent terms: is a anatomical entity; is a vein; part of cardinal system; part of trunk vasculature

Genes whose perturbation gives this phenotype (33):
- cd248b (CD248 molecule, endosialin b): (morphology) y1Tg + MO1-cd248b ZDB-PUB-190828-7; (decreased size) y1Tg + MO1-cd248b ZDB-PUB-190828-7; (decreased curvature) y1Tg + MO1-cd248b ZDB-PUB-190828-7; 1 more
- angpt1 (angiopoietin 1): (morphology) y1Tg + MO3-angpt1 ZDB-PUB-140710-15
- hspa12b (heat shock protein family A (Hsp70) member 12B): (increased accumulation blood cell) WT + MO1-hspa12b ZDB-PUB-060921-13; (increased accumulation blood cell) WT + MO2-hspa12b ZDB-PUB-060921-13
- ccr7 (C-C motif chemokine receptor 7): (morphology) sd2Tg; y1Tg + MO1-ccr7 ZDB-PUB-050818-2
- sema3d (sema domain, immunoglobulin domain (Ig), short basic domain, secreted, (semaphorin) 3D): (cell-cell junction decreased length) mu240Tg + MO2-sema3d ZDB-PUB-161102-8; (actin filament bundle disoriented) sema3d<mu268/mu268>; mu240Tg ZDB-PUB-161102-8; (cell-cell junction decreased length) sema3d<mu268/mu268>; mu240Tg ZDB-PUB-161102-8; 20 more
- ccm2 (CCM2 scaffold protein): (decreased size) ccm2<s259/s259> (TL) ZDB-PUB-070614-17
- osr1 (odd-skipped related transcription factor 1): (increased diameter) AB/TU + MO2-osr1 ZDB-PUB-080915-23
- vegfc (vascular endothelial growth factor c): (blood vessel endothelial cell decreased amount) vegfc<hu6410/hu6410>; y1Tg ZDB-PUB-130624-1
- nrp1a (neuropilin 1a): (blood vessel endothelium patchy) nrp1a<hu10012/hu10012>; s843Tg ZDB-PUB-161102-8; (actin filament bundle organization decreased process quality) mu240Tg + MO1-nrp1a ZDB-PUB-161102-8; (actin filament bundle organization decreased process quality) mu240Tg + MO2-nrp1a ZDB-PUB-161102-8; 7 more
- glrx2 (glutaredoxin 2): (blood circulation decreased process quality) WT + MO1-glrx2 ZDB-PUB-140620-7
- tek (TEK tyrosine kinase, endothelial): (morphology) y1Tg + MO1-tek ZDB-PUB-140710-15
- spry4 (sprouty homolog 4 (Drosophila)): (morphology) sd2Tg; y1Tg + MO1-spry4 + MO2-spry4 ZDB-PUB-050818-2
- cdh5 (cadherin 5): (blood vessel endothelial cell structure, cavities) cdh5<ubs8/ubs8>; mu240Tg ZDB-PUB-161102-8; (decreased length) cdh5<ubs8/ubs8>; s843Tg ZDB-PUB-130624-1; (blood vessel endothelial cell migration disrupted) cdh5<ubs8/ubs8>; s843Tg ZDB-PUB-130624-1
- mt2 (metallothionein 2): (malformed) s843Tg + MO1-mt2 ZDB-PUB-150723-4; (endothelial cell decreased amount) s843Tg + MO1-mt2 ZDB-PUB-150723-4; (cell population proliferation decreased occurrence) s843Tg + MO1-mt2 ZDB-PUB-150723-4; 10 more
- tie1 (tyrosine kinase with immunoglobulin-like and EGF-like domains 1): (has fewer parts of type common cardinal vein blood vessel endothelial cell) tie1<bns208/bns208>; y7Tg ZDB-PUB-201002-150; (decreased diameter) tie1<bns208/bns208>; s843Tg ZDB-PUB-201002-150
- spi1b (Spi-1 proto-oncogene b): (blood vessel endothelial cell increased amount) WT + MO1-spi1b ZDB-PUB-130624-1
- klf2a (KLF transcription factor 2a): (decreased width) klf2a<y616/y616>; p151Tg; y171Tg ZDB-PUB-201208-40; (vascular associated smooth muscle cell increased amount) klf2a<y616/y616>; p151Tg; y171Tg ZDB-PUB-201208-40
- mtbl (metallothionein-B-like): (malformed) s843Tg + MO1-mtbl ZDB-PUB-150723-4; (angiogenesis decreased occurrence) s843Tg + MO1-mtbl ZDB-PUB-150723-4
- rpl11 (ribosomal protein L11): (circulating cell decreased amount) rpl11<hi3820bTg/hi3820bTg> ZDB-PUB-171212-7
- int: (aplastic) int<s413/s413>; s843Tg ZDB-PUB-070614-17
- plxnd1 (plexin D1): (increased width) mu240Tg + MO2-plxnd1 ZDB-PUB-161102-8; (increased width) s843Tg + MO2-plxnd1 ZDB-PUB-161102-8
- wnt5b (wingless-type MMTV integration site family, member 5b): (morphology) wnt5b<ti265/ti265>; y1Tg ZDB-PUB-080922-12; (morphology) y1Tg + MO4-wnt5b ZDB-PUB-080922-12
- smo (smoothened, frizzled class receptor): (increased width) smo<b577/b577> ZDB-PUB-081022-5
- pku300: (malformed) la116Tg + MO1-pku300 ZDB-PUB-130308-22; (malformed) pku300<te382b/te382b>; la116Tg ZDB-PUB-130308-22
- cygb1 (cytoglobin 1): (decreased amount) cygb1<sud20/sud20> (RW) ZDB-PUB-201229-21
- adtrp1 (androgen dependent TFPI regulating protein 1): (anatomical region increased amount) y1Tg + MO3-adtrp1 + MO4-tp53 ZDB-PUB-181221-11
- irak3 (interleukin 1 receptor associated kinase 3): (morphology) sd2Tg; y1Tg + MO1-irak3 ZDB-PUB-050818-2
- gata1a (GATA binding protein 1a): (blood vessel endothelial cell decreased amount) WT + MO1-gata1a ZDB-PUB-130624-1
- rbm24a (RNA binding motif protein 24a): (decreased width) sd2Tg; y1Tg + MO4-rbm24a ZDB-PUB-120223-14
- piezo1 (piezo type mechanosensitive ion channel component 1 (Er blood group)): (nucleate erythrocyte decreased amount) WT + MO2-piezo1 ZDB-PUB-130805-16
- tnnt2a (troponin T type 2a (cardiac)): (blood vessel endothelial cell decreased amount) WT + MO1-tnnt2a ZDB-PUB-130624-1
- trim33 (tripartite motif containing 33): (lacks all parts of type nucleate erythrocyte) trim33<t30813/t30813> (TU) ZDB-PUB-170721-7
- atg5 (ATG5 autophagy related 5 homolog (S. cerevisiae)): (congested) TU + MO2-atg5 ZDB-PUB-111122-13; (congested) TU + MO1-atg5 ZDB-PUB-111122-13
